# abnormal liver parenchyma morphology

Organism: Mus musculus
Source: Mouse Genome Informatics, Mammalian Phenotype annotations of single-gene genotypes

any structural anomaly of the functional units of the liver including the lobules

Genes whose perturbation gives this phenotype (14):
- Adamts3 (ADAM metallopeptidase with thrombospondin type 1 motif 3): Adamts3<tm1b(KOMP)Wtsi>/Adamts3<tm1b(KOMP)Wtsi>
- Azin1 (antizyme inhibitor 1): Azin1<Gt(Ayu17-689)Imeg>/Azin1<Gt(Ayu17-689)Imeg> PMID:19077035
- Bcr (BCR activator of RhoGEF and GTPase): Bcr<tm1Hkp>/Bcr<tm1Hkp> PMID:7889565
- Camsap3 (calmodulin regulated spectrin-associated protein family, member 3): Camsap3<tm1a(EUCOMM)Wtsi>/Camsap3<tm1a(EUCOMM)Wtsi>
- Gimap5 (GTPase, IMAP family member 5): Gimap5<tm1Wlr>/Gimap5<tm1Wlr> PMID:18796632
- Grn (granulin): Grn<tm1.1Geno>/Grn<tm1.1Geno> PMID:22733568
- Ift88 (intraflagellar transport 88): Ift88<Tg737Rpw>/Ift88<Tg737Rpw> PMID:8191288
- Krt18 (keratin 18): Krt18<tm1Tmm>/Krt18<tm1Tmm> PMID:27689336
- Lpo (lactoperoxidase): Lpo<em1Zlu>/Lpo<em1Zlu> PMID:34127712
- Met (met proto-oncogene, receptor tyrosine kinase): Met<tm1Cbm>/Met<tm1Cbm> PMID:7651534
- Mfsd1 (major facilitator superfamily domain containing 1): Mfsd1<tm1a(KOMP)Wtsi>/Mfsd1<tm1a(KOMP)Wtsi> PMID:31661432
- Mmut (methylmalonyl-Coenzyme A mutase): Mmut<tm1Pai>/Mmut<tm1Pai> PMID:14555645
- Rdh10 (retinol dehydrogenase 10 (all-trans)): Rdh10<trex>/Rdh10<trex> PMID:17473173
- Slc19a3 (solute carrier family 19, member 3): Slc19a3<tm1Said>/Slc19a3<tm1Said> PMID:19879271

Further genes annotated to more specific terms (212):
Abcb10, Abcb11, Abcb4, Abcg2, Abl1, Acad8, Acbd5, Acox1, Actn4, Acvrl1, Ada, Adam29, Adcy9, Agl, Ahr, Akt1, Aldob, Alms1, Amfr, Anks6, Arg1, Arsg, Atf4, Atg5, Atp11a,
Atp7b, Bcs1l, Bicc1, Bin3, Birc6, Bpnt1, Brd2, Brd4, Capza2, Cblif, Cbs, Ccr1, Ccr5, Cdkn1b, Cebpa, Cfap53, Cftr, Clca2, Cln3, Cluh, Colgalt1, Coro1c, Cp, Creld2, Crp,
Csf1, Ctbs, Cthrc1, Cyp11a1, Cyp19a1, Cyp2e1, Dbn1, Dguok, Egfr, Ehbp1l1, Entpd5, Ercc1, Ercc4, Ercc5, Esrp2, Exoc3l2, Fah, Fan1, Fas, Fasl, Fech, Foxm1, Foxo6, Foxp3, Fut8,
G6pc1, Gas2l2, Gba1, Gfer, Ghitm, Glb1, Glmp, Gnmt, Golga2, Golm1, Gpam, Gsk3b, Gstz1, Gtf2ird1, H13, Hadha, Hexa, Hexb, Hgf, Hgsnat, Hhex, Hint2, Hjv, Hmgcl, Hnf1a,
Hr, Hspg2, Igf2bp1, Ikbkb, Iqgap2, Jak1, Jarid2, Jun, Kifbp, Kmt2b, Krt8, Lgals3, Lif, Lipa, Lrp1, Ltap1, Lztfl1, Mad2l1bp, Man2b1, Man2c1, Manba, Map2k4, Mdk, Med1, Mir122,
Mpv17, Mrps12, Mrs2, Mst1, Mtf1, Myb, Mybphl, Myh10, Naglu, Ncoa6, Ncor1, Neu1, Ngfr, Nos1, Nos3, Npc1, Nr1h4, Nxn, Pctp, Pdss2, Pemt, Pex11a, Phip, Pierce1, Pitpna,
Pkd1, Pmm2, Ppara, Pparg, Pptc7, Prkag1, Pros1, Prrc2b, Psap, Ptcd1, Pthlh, Pygl, Raf1, Rb1, Rb1cc1, Rela, Rfx5, Rgn, Rpgrip1l, Rps6, Rtn4rl1, Rundc1, Scp2, Serac1, Sesn2,
Setd5, Sh3pxd2a, Sidt2, Sik3, Sirt7, Skp2, Slc13a5, Slc20a1, Slc22a5, Slc25a17, Slc27a5, Slc30a10, Smg9, Sod2, Sox17, Spta1, Ssr2, Sucla2, Tab2, Tcf7l2, Tcra-J, Them4, Timp3, Tk2, Tlr2,
Tlr4, Trim37, Ttc7, Twist2, Tysnd1, Uaca, Vps54, Vti1b, Wasf1, Xpnpep1, Zdhhc13, Zmynd11

Identifier: MP:0008986
Synonyms: abnormal hepatic parenchyma morphology
Parent terms: is a abnormal liver morphology
Child terms with annotated genes: abnormal liver lobule morphology (213); abnormal portal lobule morphology (7)
